Organism: Homo sapiens
Source: MSigDB 2026.2.Hs, GO biological process

Members (26):
- APCS (amyloid P component, serum)
- BBS10 (Bardet-Biedl syndrome 10)
- BBS12 (Bardet-Biedl syndrome 12)
- CCT2 (chaperonin containing TCP1 subunit 2)
- CLU (clusterin)
- DNLZ (DNL-type zinc finger)
- HOPX (HOP homeobox)
- HSP90AA1 (heat shock protein 90 alpha family class A member 1)
- HSP90AB1 (heat shock protein 90 alpha family class B member 1)
- HSP90AB3P (heat shock protein 90 alpha family class B member 3, pseudogene)
- HSPA1A (heat shock protein family A (Hsp70) member 1A)
- HSPA4 (heat shock protein family A (Hsp70) member 4)
- HSPD1 (heat shock protein family D (Hsp60) member 1)
- LONP1 (lon peptidase 1, mitochondrial)
- MKKS (MKKS centrosomal shuttling protein)
- PET100 (PET100 cytochrome c oxidase chaperone)
- PFDN6 (prefoldin subunit 6)
- PSMG1 (proteasome assembly chaperone 1)
- PSMG2 (proteasome assembly chaperone 2)
- PSMG3 (proteasome assembly chaperone 3)
- PTGES3 (prostaglandin E synthase 3)
- PTGES3L (prostaglandin E synthase 3 like)
- RHBDF1 (rhomboid 5 homolog 1)
- SPMAP2 (sperm microtubule associated protein 2)
- STUB1 (STIP1 homology and U-box containing protein 1)
- TMEM35A (transmembrane protein 35A)

Gene list: GOBP_CHAPERONE_MEDIATED_PROTEIN_COMPLEX_ASSEMBLY
chaperone-mediated protein complex assembly
Exact source: GO:0051131
